TFAP2C (transcription factor AP-2 gamma)
Homo sapiens, TransmiR v3, ChIP-seq

Level 1: binding at a predicted promoter (529):
hsa-mir-1184-3, hsa-mir-6124, hsa-mir-93, hsa-mir-4801, hsa-mir-3193, hsa-mir-6889, hsa-mir-10398, hsa-mir-3167, hsa-mir-661, hsa-mir-563, hsa-mir-4802, hsa-mir-27b, hsa-mir-6856, hsa-mir-3190, hsa-mir-4530, hsa-mir-4757, hsa-mir-8063, hsa-mir-8079, hsa-mir-6863, hsa-mir-5708, hsa-mir-1303, hsa-mir-6511a-4, hsa-mir-181a-2, hsa-mir-9500, hsa-mir-6894,
hsa-mir-4314, hsa-mir-1913, hsa-mir-639, hsa-mir-6818, hsa-mir-4429, hsa-mir-9902-1, hsa-mir-4449, hsa-mir-4784, hsa-mir-9-3, hsa-mir-3650, hsa-mir-3183, hsa-mir-4309, hsa-mir-1470, hsa-mir-4435-1, hsa-mir-7973-2, hsa-mir-495, hsa-mir-1206, hsa-mir-3649, hsa-mir-646, hsa-mir-8083, hsa-mir-568, hsa-mir-1537, hsa-mir-572, hsa-mir-486-2, hsa-mir-3195,
hsa-mir-3927, hsa-mir-3609, hsa-let-7b, hsa-mir-6772, hsa-mir-25, hsa-mir-342, hsa-mir-12129, hsa-mir-142, hsa-mir-33b, hsa-mir-6876, hsa-mir-3143, hsa-mir-4258, hsa-mir-4790, hsa-mir-649, hsa-mir-203b, hsa-mir-4804, hsa-mir-378a, hsa-mir-766, hsa-mir-1193, hsa-mir-7155, hsa-mir-10a, hsa-mir-28, hsa-mir-12127, hsa-mir-2114, hsa-mir-26a-1,
hsa-mir-3174, hsa-mir-449a, hsa-mir-4505, hsa-mir-6724-4, hsa-mir-146b, hsa-mir-5704, hsa-mir-6501, hsa-mir-662, hsa-mir-549a, hsa-mir-483, hsa-mir-4656, hsa-mir-137, hsa-mir-1914, hsa-mir-5689, hsa-mir-12135, hsa-mir-6730, hsa-mir-5194, hsa-mir-6859-2, hsa-mir-4658, hsa-mir-1183, hsa-mir-145, hsa-mir-1302-2, hsa-mir-6804, hsa-mir-543, hsa-mir-582,
hsa-mir-12121, hsa-mir-6780a, hsa-mir-10522, hsa-mir-424, hsa-mir-4767, hsa-mir-7702, hsa-mir-4796, hsa-mir-23b, hsa-mir-3615, hsa-mir-1272, hsa-mir-1301, hsa-mir-3934, hsa-mir-4681, hsa-mir-4692, hsa-mir-504, hsa-mir-8078, hsa-mir-24-1, hsa-mir-4771-2, hsa-mir-6800, hsa-mir-24-2, hsa-mir-3198-2, hsa-mir-635, hsa-mir-10401, hsa-mir-200a, hsa-mir-8056,
hsa-mir-3180-5, hsa-mir-7846, hsa-mir-503, hsa-mir-4488, hsa-mir-4519, hsa-mir-4425, hsa-mir-671, hsa-mir-30c-1, hsa-mir-4439, hsa-mir-548v, hsa-mir-4298, hsa-mir-3151, hsa-mir-4513, hsa-mir-10396b, hsa-mir-6724-2, hsa-mir-6811, hsa-mir-1207, hsa-mir-6509, hsa-mir-4497, hsa-mir-4701, hsa-mir-6757, hsa-mir-4632, hsa-mir-4489, hsa-mir-1289-2, hsa-mir-559,
hsa-mir-651, hsa-mir-6129, hsa-mir-6803, hsa-mir-1184-1, hsa-mir-3960, hsa-mir-449b, hsa-mir-4758, hsa-mir-4522, hsa-mir-587, hsa-mir-6784, hsa-mir-4472-1, hsa-mir-1290, hsa-mir-4256, hsa-mir-6516, hsa-mir-3178, hsa-mir-2117, hsa-mir-12117, hsa-mir-494, hsa-mir-6826, hsa-mir-11181, hsa-mir-99b, hsa-mir-7109, hsa-mir-4451, hsa-mir-6764, hsa-mir-6755,
hsa-mir-4292, hsa-mir-6801, hsa-mir-3646, hsa-mir-1284, hsa-mir-4754, hsa-mir-6777, hsa-mir-1302-10, hsa-mir-12115, hsa-mir-5696, hsa-mir-9851, hsa-mir-606, hsa-mir-1286, hsa-mir-9903, hsa-mir-4724, hsa-mir-12136, hsa-mir-3182, hsa-mir-3074, hsa-mir-1233-2, hsa-mir-550b-1, hsa-mir-629, hsa-mir-10525, hsa-mir-4460, hsa-mir-9-2, hsa-mir-6756, hsa-mir-1182,
hsa-mir-140, hsa-mir-548d-2, hsa-mir-106b, hsa-mir-489, hsa-mir-1197, hsa-mir-6854, hsa-mir-10397, hsa-mir-4747, hsa-mir-3622a, hsa-mir-758, hsa-mir-6073, hsa-mir-4478, hsa-mir-4736, hsa-mir-8059, hsa-mir-4768, hsa-mir-3657, hsa-mir-497, hsa-mir-219a-1, hsa-mir-5684, hsa-mir-4486, hsa-mir-1277, hsa-mir-3940, hsa-mir-3196, hsa-mir-30e, hsa-mir-200b,
hsa-mir-3975, hsa-mir-4715, hsa-mir-6724-3, hsa-mir-4678, hsa-mir-551a, hsa-mir-1269b, hsa-mir-6513, hsa-mir-1302-9, hsa-mir-8058, hsa-mir-548h-2, hsa-mir-2392, hsa-mir-4534, hsa-mir-1224, hsa-mir-1225, hsa-mir-3145, hsa-mir-3674, hsa-mir-6084, hsa-mir-9986, hsa-mir-181b-2, hsa-mir-3180-3, hsa-mir-3678, hsa-mir-6736, hsa-mir-7845, hsa-mir-3199-1, hsa-mir-6814,
hsa-mir-4282, hsa-mir-5680, hsa-let-7e, hsa-mir-3135a, hsa-mir-5787, hsa-mir-4674, hsa-mir-4487, hsa-mir-4463, hsa-mir-3929, hsa-mir-3913-2, hsa-mir-330, hsa-mir-4526, hsa-mir-4325, hsa-mir-3661, hsa-mir-4252, hsa-mir-4269, hsa-mir-8066, hsa-mir-4671, hsa-mir-3974, hsa-mir-3936, hsa-mir-653, hsa-mir-8057, hsa-mir-3159, hsa-mir-7848, hsa-mir-4766,
hsa-mir-6782, hsa-mir-4669, hsa-mir-576, hsa-mir-670, hsa-mir-4672, hsa-mir-379, hsa-mir-550b-2, hsa-mir-7107, hsa-mir-6529, hsa-mir-4279, hsa-mir-4739, hsa-mir-329-1, hsa-mir-2355, hsa-mir-5011, hsa-mir-8065, hsa-mir-4737, hsa-let-7a-3, hsa-mir-1271, hsa-mir-5191, hsa-mir-1915, hsa-mir-12131, hsa-mir-6776, hsa-mir-3919, hsa-mir-589, hsa-mir-7159,
hsa-mir-6720, hsa-mir-944, hsa-mir-380, hsa-mir-7161, hsa-mir-422a, hsa-mir-190b, hsa-mir-3135b, hsa-mir-449c, hsa-mir-596, hsa-mir-1270, hsa-mir-10393, hsa-mir-302c, hsa-mir-4668, hsa-mir-6510, hsa-mir-4780, hsa-mir-126, hsa-mir-298, hsa-mir-1229, hsa-mir-6820, hsa-mir-5700, hsa-mir-4655, hsa-mir-4708, hsa-mir-4422, hsa-mir-12122, hsa-mir-492,
hsa-mir-6883, hsa-mir-3664, hsa-mir-12128, hsa-mir-3648-1, hsa-mir-10395, hsa-mir-1302-3, hsa-mir-10523, hsa-mir-6823, hsa-mir-1296, hsa-mir-125a, hsa-mir-3134, hsa-mir-640, hsa-mir-4746, hsa-mir-1305, hsa-mir-4423, hsa-mir-7110, hsa-mir-3124, hsa-mir-4695, hsa-mir-7973-1, hsa-mir-30a, hsa-mir-3187, hsa-mir-7153, hsa-mir-12118, hsa-mir-299, hsa-mir-34a,
hsa-mir-4763, hsa-mir-4323, hsa-mir-1538, hsa-mir-6083, hsa-mir-6813, hsa-mir-4302, hsa-mir-5707, hsa-mir-3126, hsa-mir-6802, hsa-mir-6761, hsa-mir-759, hsa-mir-1184-2, hsa-mir-27a, hsa-mir-6504, hsa-mir-151b, hsa-mir-323a, hsa-mir-5703, hsa-mir-4472-2, hsa-mir-4284, hsa-mir-199a-1, hsa-mir-204, hsa-mir-4476, hsa-mir-6861, hsa-mir-320e, hsa-mir-6724-1,
hsa-mir-557, hsa-mir-12124, hsa-mir-3622b, hsa-mir-4420, hsa-mir-6791, hsa-mir-124-3, hsa-mir-548ax, hsa-mir-3619, hsa-mir-329-2, hsa-mir-5092, hsa-mir-302a, hsa-mir-6080, hsa-mir-4322, hsa-mir-4257, hsa-mir-181d, hsa-mir-4787, hsa-mir-4713, hsa-mir-3972, hsa-mir-6787, hsa-mir-6081, hsa-mir-1843, hsa-mir-548h-3, hsa-mir-4638, hsa-mir-10392, hsa-mir-4515,
hsa-mir-4726, hsa-mir-101-1, hsa-mir-770, hsa-mir-1302-7, hsa-mir-3161, hsa-mir-663a, hsa-mir-9898, hsa-mir-4680, hsa-mir-101-2, hsa-mir-4442, hsa-mir-6089-1, hsa-mir-4311, hsa-mir-6808, hsa-mir-411, hsa-mir-6743, hsa-mir-6798, hsa-mir-195, hsa-mir-185, hsa-mir-302d, hsa-mir-4501, hsa-mir-4435-2, hsa-mir-7854, hsa-mir-12114, hsa-mir-6508, hsa-mir-219a-2,
hsa-mir-3941, hsa-mir-4690, hsa-mir-148a, hsa-mir-429, hsa-mir-378h, hsa-mir-10394, hsa-mir-4710, hsa-mir-3652, hsa-mir-548j, hsa-mir-5698, hsa-mir-8089, hsa-mir-647, hsa-mir-6726, hsa-mir-139, hsa-mir-328, hsa-mir-9718, hsa-mir-3663, hsa-mir-4321, hsa-mir-6822, hsa-mir-5002, hsa-mir-5693, hsa-mir-6794, hsa-mir-2682, hsa-mir-10396a, hsa-mir-4496,
hsa-mir-5584, hsa-mir-4289, hsa-mir-648, hsa-mir-26b, hsa-mir-4686, hsa-mir-3200, hsa-mir-4761, hsa-mir-1910, hsa-mir-6090, hsa-mir-5093, hsa-mir-6895, hsa-mir-3128, hsa-mir-4540, hsa-mir-6850, hsa-mir-4520-2, hsa-mir-3714, hsa-mir-143, hsa-mir-4529, hsa-mir-6796, hsa-mir-6729, hsa-mir-211, hsa-mir-603, hsa-mir-6799, hsa-mir-4310, hsa-mir-2276,
hsa-mir-12132, hsa-mir-548z, hsa-mir-3928, hsa-mir-4516, hsa-mir-658, hsa-mir-23a, hsa-mir-9-1, hsa-mir-4492, hsa-mir-1205, hsa-mir-122b, hsa-mir-3141, hsa-mir-335, hsa-mir-4520-1, hsa-mir-1255a, hsa-mir-921, hsa-mir-6745, hsa-mir-367, hsa-mir-128-1, hsa-mir-569, hsa-mir-2861, hsa-mir-4734, hsa-mir-548f-1, hsa-mir-3665, hsa-mir-302b, hsa-mir-6835,
hsa-mir-181c, hsa-mir-3908, hsa-mir-129-2, hsa-mir-9902-2, hsa-mir-1231, hsa-mir-7112, hsa-mir-296, hsa-mir-3648-2, hsa-mir-3150b, hsa-mir-184, hsa-mir-548o, hsa-mir-12116, hsa-mir-3185, hsa-mir-3170, hsa-mir-4714, hsa-mir-320b-1, hsa-mir-642a, hsa-mir-5190, hsa-mir-11401, hsa-mir-3671, hsa-mir-1469, hsa-mir-4793, hsa-mir-6805, hsa-mir-548as, hsa-mir-4514,
hsa-mir-3688-2, hsa-mir-7847, hsa-mir-6131, hsa-mir-4285

Level 2: binding at a promoter supported by high-throughput data (499):
hsa-let-7a-1, hsa-let-7c, hsa-let-7d, hsa-let-7f-1, hsa-let-7i, hsa-mir-103a-1, hsa-mir-1178, hsa-mir-1180, hsa-mir-1181, hsa-mir-1199, hsa-mir-1200, hsa-mir-1204, hsa-mir-1226, hsa-mir-1227, hsa-mir-1228, hsa-mir-1237, hsa-mir-1238, hsa-mir-1244-1, hsa-mir-1248, hsa-mir-1253, hsa-mir-1254-1, hsa-mir-1255b-2, hsa-mir-1256, hsa-mir-125b-2, hsa-mir-1262,
hsa-mir-1264, hsa-mir-1267, hsa-mir-1268b, hsa-mir-1273c, hsa-mir-1273d, hsa-mir-1273f, hsa-mir-1273g, hsa-mir-1278, hsa-mir-1281, hsa-mir-1282, hsa-mir-1285-1, hsa-mir-1287, hsa-mir-1289-1, hsa-mir-1291, hsa-mir-1293, hsa-mir-1298, hsa-mir-1302-11, hsa-mir-1302-5, hsa-mir-1306, hsa-mir-130a, hsa-mir-130b, hsa-mir-1343, hsa-mir-141, hsa-mir-146a, hsa-mir-149,
hsa-mir-151a, hsa-mir-153-2, hsa-mir-1539, hsa-mir-15a, hsa-mir-16-1, hsa-mir-17, hsa-mir-182, hsa-mir-1825, hsa-mir-183, hsa-mir-18a, hsa-mir-1908, hsa-mir-1909, hsa-mir-190a, hsa-mir-191, hsa-mir-1911, hsa-mir-1912, hsa-mir-193a, hsa-mir-193b, hsa-mir-1976, hsa-mir-199b, hsa-mir-19a, hsa-mir-19b-1, hsa-mir-200c, hsa-mir-203a, hsa-mir-20a,
hsa-mir-21, hsa-mir-210, hsa-mir-22, hsa-mir-2278, hsa-mir-23c, hsa-mir-2467, hsa-mir-26a-2, hsa-mir-29b-2, hsa-mir-29c, hsa-mir-301a, hsa-mir-301b, hsa-mir-3064, hsa-mir-30b, hsa-mir-30d, hsa-mir-31, hsa-mir-3115, hsa-mir-3116-1, hsa-mir-3119-2, hsa-mir-3120, hsa-mir-3121, hsa-mir-3125, hsa-mir-3129, hsa-mir-3130-2, hsa-mir-3132, hsa-mir-3133,
hsa-mir-3137, hsa-mir-3138, hsa-mir-3140, hsa-mir-3142, hsa-mir-3150a, hsa-mir-3153, hsa-mir-3154, hsa-mir-3155a, hsa-mir-3162, hsa-mir-3163, hsa-mir-3164, hsa-mir-3165, hsa-mir-3171, hsa-mir-3173, hsa-mir-3176, hsa-mir-3177, hsa-mir-3179-1, hsa-mir-3179-4, hsa-mir-3181, hsa-mir-3192, hsa-mir-3194, hsa-mir-3199-2, hsa-mir-32, hsa-mir-3202-1, hsa-mir-320a,
hsa-mir-320b-2, hsa-mir-338, hsa-mir-339, hsa-mir-33a, hsa-mir-340, hsa-mir-345, hsa-mir-3605, hsa-mir-3611, hsa-mir-3613, hsa-mir-3614, hsa-mir-3618, hsa-mir-3620, hsa-mir-3621, hsa-mir-3651, hsa-mir-3653, hsa-mir-3656, hsa-mir-3658, hsa-mir-3659, hsa-mir-365a, hsa-mir-365b, hsa-mir-3662, hsa-mir-3675, hsa-mir-3677, hsa-mir-3679, hsa-mir-3680-1,
hsa-mir-3680-2, hsa-mir-3684, hsa-mir-3691, hsa-mir-3692, hsa-mir-375, hsa-mir-378d-2, hsa-mir-378e, hsa-mir-378g, hsa-mir-378j, hsa-mir-3914-2, hsa-mir-3916, hsa-mir-3917, hsa-mir-3921, hsa-mir-3922, hsa-mir-3926-1, hsa-mir-3938, hsa-mir-3939, hsa-mir-3944, hsa-mir-3978, hsa-mir-425, hsa-mir-4259, hsa-mir-4260, hsa-mir-4296, hsa-mir-4304, hsa-mir-4306,
hsa-mir-4308, hsa-mir-4312, hsa-mir-4315-1, hsa-mir-4315-2, hsa-mir-4320, hsa-mir-4326, hsa-mir-4329, hsa-mir-4424, hsa-mir-4427, hsa-mir-4436b-1, hsa-mir-4438, hsa-mir-4440, hsa-mir-4441, hsa-mir-4444-1, hsa-mir-4450, hsa-mir-4452, hsa-mir-4453, hsa-mir-4457, hsa-mir-4458, hsa-mir-4461, hsa-mir-4467, hsa-mir-4469, hsa-mir-4470, hsa-mir-4479, hsa-mir-448,
hsa-mir-4480, hsa-mir-4485, hsa-mir-4498, hsa-mir-4499, hsa-mir-4500, hsa-mir-4503, hsa-mir-4504, hsa-mir-4506, hsa-mir-4511, hsa-mir-4512, hsa-mir-4523, hsa-mir-4525, hsa-mir-454, hsa-mir-4635, hsa-mir-4637, hsa-mir-4639, hsa-mir-4640, hsa-mir-4642, hsa-mir-4644, hsa-mir-4646, hsa-mir-4647, hsa-mir-4648, hsa-mir-4651, hsa-mir-4653, hsa-mir-4657,
hsa-mir-4663, hsa-mir-4667, hsa-mir-4673, hsa-mir-4676, hsa-mir-4677, hsa-mir-4687, hsa-mir-4699, hsa-mir-4700, hsa-mir-4706, hsa-mir-4707, hsa-mir-4721, hsa-mir-4722, hsa-mir-4725, hsa-mir-4727, hsa-mir-4728, hsa-mir-4729, hsa-mir-4730, hsa-mir-4733, hsa-mir-4735, hsa-mir-4743, hsa-mir-4744, hsa-mir-4745, hsa-mir-4748, hsa-mir-4750, hsa-mir-4751,
hsa-mir-4753, hsa-mir-4756, hsa-mir-4762, hsa-mir-4764, hsa-mir-4769, hsa-mir-4774, hsa-mir-4775, hsa-mir-4779, hsa-mir-4786, hsa-mir-4795, hsa-mir-4797, hsa-mir-4799, hsa-mir-4800, hsa-mir-4803, hsa-mir-486-1, hsa-mir-491, hsa-mir-4999, hsa-mir-499a, hsa-mir-5000, hsa-mir-5001, hsa-mir-5003, hsa-mir-5008, hsa-mir-5009, hsa-mir-5047, hsa-mir-5090,
hsa-mir-5091, hsa-mir-5094, hsa-mir-5095, hsa-mir-5096, hsa-mir-5189, hsa-mir-5192, hsa-mir-544b, hsa-mir-548a-3, hsa-mir-548aa-2, hsa-mir-548ac, hsa-mir-548ah, hsa-mir-548al, hsa-mir-548am, hsa-mir-548an, hsa-mir-548aq, hsa-mir-548ar, hsa-mir-548bb, hsa-mir-548c, hsa-mir-548d-1, hsa-mir-548e, hsa-mir-548k, hsa-mir-548n, hsa-mir-548o-2, hsa-mir-548s, hsa-mir-548t,
hsa-mir-548u, hsa-mir-550a-2, hsa-mir-550a-3, hsa-mir-551b, hsa-mir-553, hsa-mir-555, hsa-mir-5572, hsa-mir-558, hsa-mir-5582, hsa-mir-5585, hsa-mir-5587, hsa-mir-5588, hsa-mir-564, hsa-mir-567, hsa-mir-5687, hsa-mir-5690, hsa-mir-5692b, hsa-mir-5697, hsa-mir-5699, hsa-mir-5706, hsa-mir-571, hsa-mir-574, hsa-mir-578, hsa-mir-579, hsa-mir-580,
hsa-mir-584, hsa-mir-586, hsa-mir-590, hsa-mir-591, hsa-mir-592, hsa-mir-593, hsa-mir-595, hsa-mir-597, hsa-mir-600, hsa-mir-601, hsa-mir-607, hsa-mir-6075, hsa-mir-6079, hsa-mir-608, hsa-mir-609, hsa-mir-611, hsa-mir-612, hsa-mir-6125, hsa-mir-6132, hsa-mir-6133, hsa-mir-614, hsa-mir-6165, hsa-mir-619, hsa-mir-623, hsa-mir-624,
hsa-mir-625, hsa-mir-626, hsa-mir-627, hsa-mir-628, hsa-mir-630, hsa-mir-634, hsa-mir-638, hsa-mir-641, hsa-mir-643, hsa-mir-644a, hsa-mir-6507, hsa-mir-6511b-1, hsa-mir-6512, hsa-mir-6515, hsa-mir-652, hsa-mir-657, hsa-mir-659, hsa-mir-664a, hsa-mir-664b, hsa-mir-6716, hsa-mir-6717, hsa-mir-6728, hsa-mir-6732, hsa-mir-6734, hsa-mir-6737,
hsa-mir-6738, hsa-mir-6740, hsa-mir-6741, hsa-mir-6742, hsa-mir-6744, hsa-mir-6746, hsa-mir-6748, hsa-mir-6749, hsa-mir-675, hsa-mir-6750, hsa-mir-6751, hsa-mir-6752, hsa-mir-6753, hsa-mir-6754, hsa-mir-6759, hsa-mir-6760, hsa-mir-6763, hsa-mir-6765, hsa-mir-6766, hsa-mir-6767, hsa-mir-6769a, hsa-mir-6770-3, hsa-mir-6775, hsa-mir-6778, hsa-mir-6779,
hsa-mir-6780b, hsa-mir-6785, hsa-mir-6786, hsa-mir-6789, hsa-mir-6792, hsa-mir-6793, hsa-mir-6809, hsa-mir-6810, hsa-mir-6812, hsa-mir-6815, hsa-mir-6816, hsa-mir-6819, hsa-mir-6821, hsa-mir-6824, hsa-mir-6825, hsa-mir-6827, hsa-mir-6828, hsa-mir-6829, hsa-mir-6830, hsa-mir-6831, hsa-mir-6836, hsa-mir-6837, hsa-mir-6838, hsa-mir-6839, hsa-mir-6840,
hsa-mir-6843, hsa-mir-6844, hsa-mir-6846, hsa-mir-6848, hsa-mir-6852, hsa-mir-6853, hsa-mir-6857, hsa-mir-6858, hsa-mir-6859-1, hsa-mir-6859-3, hsa-mir-6860, hsa-mir-6862-1, hsa-mir-6862-2, hsa-mir-6864, hsa-mir-6865, hsa-mir-6866, hsa-mir-6869, hsa-mir-6870, hsa-mir-6871, hsa-mir-6872, hsa-mir-6875, hsa-mir-6878, hsa-mir-6879, hsa-mir-6880, hsa-mir-6881,
hsa-mir-6884, hsa-mir-6886, hsa-mir-6887, hsa-mir-6888, hsa-mir-6890, hsa-mir-6892, hsa-mir-6893, hsa-mir-7-1, hsa-mir-7106, hsa-mir-711, hsa-mir-7150, hsa-mir-7152, hsa-mir-761, hsa-mir-762, hsa-mir-764, hsa-mir-765, hsa-mir-769, hsa-mir-7703, hsa-mir-7704, hsa-mir-7705, hsa-mir-7844, hsa-mir-7851, hsa-mir-7855, hsa-mir-7974, hsa-mir-7976,
hsa-mir-8072, hsa-mir-8073, hsa-mir-8075, hsa-mir-8085, hsa-mir-8086, hsa-mir-873, hsa-mir-876, hsa-mir-877, hsa-mir-887, hsa-mir-922, hsa-mir-92a-1, hsa-mir-92b, hsa-mir-933, hsa-mir-937, hsa-mir-940, hsa-mir-941-1, hsa-mir-941-2, hsa-mir-941-3, hsa-mir-941-4, hsa-mir-941-5, hsa-mir-942, hsa-mir-95, hsa-mir-96, hsa-mir-99a
